Organism: Homo sapiens
Source: TFLink, small-scale evidence

Targets (25):
- MYC (MYC proto-oncogene, bHLH transcription factor): inferred by curator [TRRUST]; PMID 19279113, 23079660, 23714368, 29087512
- LGALS9 (galectin 9): inferred by curator [TRRUST]; PMID 22027828, 29087512
- MMP2 (matrix metallopeptidase 2): inferred by curator [TRRUST]; PMID 29087512, 17079677
- APOC3 (apolipoprotein C3): inferred by curator [TRRUST]; PMID 20516075, 29087512
- JUN (Jun proto-oncogene, AP-1 transcription factor subunit): inferred by curator [TRRUST]; PMID 17244530, 29087512
- IFNA1 (interferon alpha 1): inferred by curator [TRRUST]; PMID 22685561, 29087512
- EGFR (epidermal growth factor receptor): inferred by curator [TRRUST]; PMID 29087512, 21464950
- PCK2 (phosphoenolpyruvate carboxykinase 2, mitochondrial): inferred by curator [TRRUST]; PMID 17456789, 29087512
- GCM1 (GCM transcription factor 1): inferred by curator [TRRUST]; PMID 16528103, 29087512
- ALOX5 (arachidonate 5-lipoxygenase): inferred by curator [TRRUST]; PMID 29087512, 21883892
- GRHL1 (grainyhead like transcription factor 1): chromatin immunoprecipitation assay, inferred by curator [GTRD, TRRUST]; PMID 24419085, 29087512, 27924024
- PRAM1 (PML-RARA regulated adaptor molecule 1): inferred by curator [TRRUST]; PMID 16730330, 29087512
- GATA2 (GATA binding protein 2): inferred by curator [TRRUST]; PMID 11567998, 29087512
- TNF (tumor necrosis factor): inferred by curator [TRRUST]; PMID 29087512, 15356147
- CXCR4 (C-X-C motif chemokine receptor 4): inferred by curator [TRRUST]; PMID 20473547, 29087512
- GTF2I (general transcription factor IIi): inferred by curator [TRRUST]; PMID 29087512, 21549311
- CDH1 (cadherin 1): inferred by curator [TRRUST]; PMID 20049841, 29087512
- LSS (lanosterol synthase): inferred by curator [TRRUST]; PMID 29087512, 17925399
- ULBP1 (UL16 binding protein 1): inferred by curator [TRRUST]; PMID 19430493, 29087512
- MBD1 (methyl-CpG binding domain protein 1): inferred by curator [TRRUST]; PMID 16432238, 29087512
- CDKN2A (cyclin dependent kinase inhibitor 2A): inferred by curator [TRRUST]; PMID 18558095, 29087512
- TLR9 (toll like receptor 9): inferred by curator [TRRUST]; PMID 29087512, 25194054
- VEGFA (vascular endothelial growth factor A): chromatin immunoprecipitation assay, inferred by curator [GTRD, TRRUST]; PMID 29087512, 27924024, 23926105
- FZR1 (fizzy and cell division cycle 20 related 1): chromatin immunoprecipitation assay, inferred by curator [GTRD, TRRUST]; PMID 20049841, 29087512, 27924024
- GAS2 (growth arrest specific 2): inferred by curator [TRRUST]; PMID 29087512, 20679491

Transcription factor: HDAC3 (histone deacetylase 3)
